Organism: Canis lupus familiaris
Source: Gene Ontology annotations
Aspect: biological process
Evidence codes: IEA electronic annotation

Genes annotated directly: involved in, IEA (7):
ASCL2, FOXP3, IL2, RC3H1, RC3H2, SMAD7, TBX21

Further genes annotated to more specific terms (4):
LOXL3 JAK3 STAT5A CD69

GO term: negative regulation of T-helper 17 cell differentiation
Any process that stops, prevents or reduces the frequency, rate or extent of T-helper 17 cell differentiation.
Identifier: GO:2000320
Parent terms: is a negative regulation of immune effector process; is a negative regulation of T-helper cell differentiation; is a negative regulation of T-helper 17 type immune response; is a regulation of T-helper 17 cell differentiation
Regulates: negatively regulates T-helper 17 cell differentiation
Child terms with annotated genes: negative regulation of T-helper 17 cell lineage commitment (5)
